# neuroendocrine cell differentiation

Organism: Gallus gallus
Source: Gene Ontology annotations
Aspect: biological process
Evidence codes: IEA electronic annotation; ISS sequence or structural similarity

The process in which a relatively unspecialized cell acquires specialized structural and/or functional features of a neuroendocrine cell. A neuroendocrine cell is a cell that receives input form a neuron which controls the secretion of an endocrine substance.

Genes annotated directly (2):
- BCCIP (BRCA2 and CDKN1A interacting protein): involved in, IEA
- WNT11 (Wnt family member 11): involved in, ISS; IEA

Further genes annotated to more specific terms (3):
- RFX6 (regulatory factor X6)
- ARX (aristaless related homeobox)
- A0A8V0YYW8

Identifier: GO:0061101
Parent terms: is a neuron differentiation; is a neuroepithelial cell differentiation
Child terms with annotated genes: adrenal chromaffin cell differentiation (1); intestinal type G enteroendocrine cell differentiation (1); intestinal type D enteroendocrine cell differentiation (2)
